Organism: Rattus norvegicus
Source: Gene Ontology annotations
Aspect: biological process
Evidence codes: IBA biological aspect of ancestor; IEA electronic annotation; IMP mutant phenotype; ISO sequence orthology; ISS sequence or structural similarity

Genes annotated directly (3):
- Hrc (histidine rich calcium binding protein): involved in, IMP PMID:22952658
- Mrln (myoregulin): acts upstream of or within, ISO
- Pln (phospholamban): involved in, ISS; IBA; IEA; ISO

GO term: negative regulation of calcium ion import into sarcoplasmic reticulum
Any process that stops, prevents or reduces the frequency, rate or extent of calcium ion import into sarcoplasmic reticulum.
Identifier: GO:1902081
Synonyms: down regulation of calcium ion import into sarcoplasmic reticulum; down-regulation of calcium ion import into sarcoplasmic reticulum; downregulation of calcium ion import into sarcoplasmic reticulum
Parent terms: is a negative regulation of intracellular transport; is a negative regulation of calcium ion transport; is a regulation of calcium ion import into sarcoplasmic reticulum
Regulates: negatively regulates calcium ion import into sarcoplasmic reticulum
